Set: positive regulation of cell migration
Species: Homo sapiens
Database: Harmonizome dataset GO Biological Process Annotations 2015
Description: Any process that activates or increases the frequency, rate or extent of cell migration. (Gene Ontology, GO_0030335)
Link: http://amigo.geneontology.org/amigo/term/GO:0030335
Set type: biological process

Genes (312):
FLT1, SASH1, F3, WNT5A, PDPN, ELP3, FOXF1, RETN, EPB41L5, LGR6, SEMA5A, PLVAP, RAB25, HIF1A, AGT, TNF, LBP, IL4, ZP3, PIK3CD, RACK1, XCL1, BAG4, BMPR2, ITGA2,
TNFAIP6, RAC2, CCL2, TRIM32, CCBE1, APC, ARHGEF7, PAX6, CXCL1, HYAL1, ADAM9, FGF1, F2RL1, EGFR, NOX4, SRPX2, AIF1, ATP8A1, PDE4D, AMOTL1, ITGAV, AQP1, CTSH, CD74, STX4,
IL6, PF4, F7, KDR, MAPK14, FGR, PODXL, THBS4, PDGFRA, CARMIL1, TLR2, GLIPR2, CXCL11, PTP4A1, ITGA5, CIB1, EDN3, ETS1, CCL5, HSPB1, ARHGEF39, F2R, AKT1, SEMA6D, TGFB1,
CCL11, ACVR1B, CCL19, COL1A1, ANGPTL3, NCKAP1L, HSPA5, FADD, DAPK3, PTGS2, ZNF703, NRP1, ROR2, IFNG, TIRAP, PDCD10, NTF3, ANGPT1, ONECUT1, FLT4, IL6R, PLCG1, HBEGF, ITGA3, C3AR1,
SEMA3A, NTRK3, WASHC1, SPAG9, NUMB, ANGPT4, EDN2, THBS1, CAPN7, CCL21, PDGFRB, SERPINB3, VEGFD, DMTN, ELP6, FGF18, TACR1, FOXC2, MYLK, MYOC, KIT, MYO1C, TGFB2, RAC1, DIAPH1,
SELP, ADRA2A, EPHA1, TEK, ANXA3, CEMIP, SELE, BMP4, NRP2, RREB1, PFN1, MCAM, CXCL5, ITGB1BP1, FGF7, MYO1F, CCL20, C1QBP, MMP14, RPS6KB1, CCR2, BCAR1, CCL3, JAK2, CAMK1D,
GPER1, RELN, ONECUT2, PPBP, SNAI1, MYADM, FGF16, CXCL3, LAMB1, CDH13, SPHK1, PLET1, TFAP2A, PRKCA, CXCL9, TMEM102, ICAM1, WNT5B, ILK, IRS2, NOTCH1, GCNT2, F10, EDN1, PTPRJ,
P2RY6, CXCL12, VEGFC, CCL7, FGF10, CEP43, MAPK1, CCN1, LGALS3, CRIPTO, RAPGEF2, DAB2, HGF, S100A14, PTPRC, ADAM8, PLA2G7, SRC, PDCD6, CXCR2, TCAF2, CXCL10, ARHGAP5, GAS6, MMP9,
CCR1, WNT7A, ELP5, CGA, DAB2IP, HRAS, IL23A, MET, TGFBR2, DDR2, IRS1, FGF2, MAP2K1, VEGFA, INS, ZNF268, SYNE2, ELP1, SEMA4D, S100A7, FOXP1, RAB5A, VIL1, MADCAM1, SOX9,
RAB11A, SMURF2, CXCL8, VTN, CORO1A, FSHB, FAM110C, LYN, ITGB1, SERPINE1, CXCL13, MIA3, RARRES2, IGF1, CALR, PRKD2, SNAI2, CSF1R, SCARB1, PIK3R1, TAC1, RHOD, GATA3, SPARC, LRRC15,
PDGFB, PTK2B, CMKLR1, ALOX12, DRD1, FER, TNFRSF14, HDAC7, PROX1, BCL2, BDKRB1, BMP2, CCR7, CBLL1, ITGB3, CREB3, COL18A1, HDAC6, AAMP, SMAD3, INSR, ADORA3, WNT11, UTS2, ADGRA2,
TNFSF14, CCL24, PDGFA, HDAC9, GPLD1, ITGA2B, PF4V1, RET, EDNRA, INSL3, GRB7, S1PR1, PPM1F, SUN2, SRGAP2C, ADAM17, IGF1R, RRAS2, NSMF, PRKD1, CCL26, PYCARD, PTK2, CAMK2D, CSF1,
BCAS3, ADAM10, HAS2, TRIP6, LPAR1, ZNF580, CXCL2, MIEN1, LEF1, CXCL16, CXCL6, PRKCE
